Ebstein anomaly
Danio rerio, Alliance of Genome Resources disease annotations

A tricuspid valve disease that is a congenital heart defect in which the septal leaflet of the tricuspid valve is displaced towards the apex of the right ventricle of the heart.

Identifier: DOID:14289
Synonyms: Ebstein's Anomaly; Ebstein's anomaly of common atrioventricular valve; Ebstein's anomaly of right atrioventricular valve; Ebstein's anomaly of tricuspid valve; Ebstein's Malformation; Ebstein Malformation
Parent terms: is a tricuspid valve disease; is a congenital heart disease
Evidence codes: IEA electronic annotation

Associated genes (2):
- bmpr1aa (bone morphogenetic protein receptor type 1Aa): implicated via orthology, IEA based on Bmpr1a (Mmu)
- bmpr1ab (bone morphogenetic protein receptor type 1Ab): implicated via orthology, IEA based on Bmpr1a (Mmu)
